Organism: Homo sapiens
Source: miEAA, MNDR precursor

microRNAs (526):
hsa-mir-483, hsa-mir-3130-2, hsa-mir-548d-2, hsa-mir-371a, hsa-mir-206, hsa-mir-346, hsa-mir-518c, hsa-mir-614, hsa-mir-520d, hsa-mir-1275, hsa-mir-208a, hsa-mir-671, hsa-mir-34a, hsa-mir-331, hsa-mir-24-2, hsa-mir-198, hsa-mir-298, hsa-mir-10a, hsa-mir-191, hsa-mir-187, hsa-mir-1229, hsa-mir-660, hsa-mir-636, hsa-mir-320e, hsa-mir-625,
hsa-mir-1227, hsa-mir-638, hsa-mir-510, hsa-mir-7-1, hsa-mir-718, hsa-mir-518f, hsa-mir-941-3, hsa-mir-9-2, hsa-mir-20b, hsa-mir-147a, hsa-mir-658, hsa-mir-29b-1, hsa-mir-3179-2, hsa-mir-1256, hsa-mir-147b, hsa-mir-32, hsa-mir-425, hsa-mir-323a, hsa-mir-519a-2, hsa-mir-523, hsa-mir-3130-1, hsa-mir-550a-2, hsa-mir-567, hsa-mir-592, hsa-mir-1302-8,
hsa-mir-489, hsa-mir-550a-3, hsa-mir-646, hsa-mir-1297, hsa-mir-621, hsa-mir-498, hsa-mir-502, hsa-mir-602, hsa-mir-3196, hsa-mir-520e, hsa-mir-7-2, hsa-mir-370, hsa-mir-575, hsa-mir-488, hsa-mir-127, hsa-mir-124-3, hsa-mir-1293, hsa-mir-381, hsa-mir-632, hsa-mir-885, hsa-mir-642b, hsa-mir-330, hsa-mir-9-1, hsa-mir-379, hsa-mir-1231,
hsa-mir-509-2, hsa-mir-640, hsa-mir-30c-1, hsa-mir-519a-1, hsa-mir-3186, hsa-mir-519b, hsa-mir-208b, hsa-mir-215, hsa-mir-378f, hsa-mir-526a-1, hsa-mir-450b, hsa-mir-374b, hsa-mir-133a-1, hsa-mir-320c-2, hsa-mir-922, hsa-mir-449a, hsa-mir-941-4, hsa-mir-1228, hsa-mir-320c-1, hsa-mir-758, hsa-mir-514a-1, hsa-mir-550b-1, hsa-mir-506, hsa-mir-122, hsa-mir-513c,
hsa-mir-30b, hsa-mir-125a, hsa-mir-129-1, hsa-mir-378h, hsa-mir-622, hsa-mir-302e, hsa-mir-218-2, hsa-mir-410, hsa-mir-1246, hsa-mir-378i, hsa-mir-212, hsa-mir-196a-1, hsa-mir-655, hsa-mir-520h, hsa-mir-1179, hsa-mir-28, hsa-mir-617, hsa-mir-196b, hsa-mir-21, hsa-mir-612, hsa-mir-1471, hsa-mir-34c, hsa-mir-367, hsa-mir-1305, hsa-let-7f-2,
hsa-mir-27b, hsa-mir-503, hsa-mir-297, hsa-mir-1302-3, hsa-mir-711, hsa-mir-1234, hsa-mir-103b-2, hsa-mir-601, hsa-mir-1469, hsa-mir-4257, hsa-mir-633, hsa-mir-515-2, hsa-let-7g, hsa-mir-1302-4, hsa-mir-34b, hsa-mir-591, hsa-mir-1302-7, hsa-mir-373, hsa-mir-130a, hsa-mir-1909, hsa-mir-603, hsa-mir-23b, hsa-mir-424, hsa-mir-193b, hsa-mir-202,
hsa-mir-1233-2, hsa-mir-33b, hsa-mir-153-2, hsa-mir-302f, hsa-mir-369, hsa-mir-574, hsa-mir-186, hsa-mir-26a-2, hsa-mir-139, hsa-mir-421, hsa-mir-1245a, hsa-mir-577, hsa-mir-146a, hsa-mir-129-2, hsa-mir-708, hsa-mir-24-1, hsa-mir-521-1, hsa-mir-1266, hsa-mir-583, hsa-mir-3148, hsa-mir-938, hsa-mir-571, hsa-mir-516b-1, hsa-mir-497, hsa-mir-200a,
hsa-mir-181a-1, hsa-mir-518e, hsa-mir-520f, hsa-mir-551a, hsa-mir-519c, hsa-mir-628, hsa-mir-765, hsa-mir-2110, hsa-mir-362, hsa-mir-145, hsa-mir-378d-1, hsa-mir-23a, hsa-mir-128-1, hsa-mir-637, hsa-mir-132, hsa-mir-513b, hsa-mir-149, hsa-mir-190a, hsa-mir-500b, hsa-mir-29c, hsa-mir-548a-1, hsa-mir-532, hsa-mir-598, hsa-mir-492, hsa-mir-485,
hsa-mir-548a-2, hsa-mir-302b, hsa-mir-181d, hsa-mir-93, hsa-mir-130b, hsa-mir-320a, hsa-mir-570, hsa-mir-214, hsa-mir-382, hsa-mir-3940, hsa-mir-224, hsa-mir-148a, hsa-mir-599, hsa-mir-448, hsa-mir-663a, hsa-mir-3179-3, hsa-mir-16-1, hsa-mir-31, hsa-mir-105-2, hsa-mir-124-2, hsa-mir-450a-1, hsa-mir-126, hsa-mir-515-1, hsa-mir-296, hsa-mir-222,
hsa-mir-499b, hsa-mir-874, hsa-mir-493, hsa-mir-509-1, hsa-mir-1302-2, hsa-mir-542, hsa-mir-376b, hsa-mir-1258, hsa-mir-200c, hsa-mir-181c, hsa-mir-508, hsa-mir-136, hsa-mir-432, hsa-mir-548c, hsa-mir-101-2, hsa-mir-378c, hsa-mir-218-1, hsa-mir-1323, hsa-mir-544a, hsa-mir-337, hsa-mir-491, hsa-mir-525, hsa-mir-675, hsa-mir-744, hsa-mir-18a,
hsa-mir-512-1, hsa-mir-181b-2, hsa-mir-133a-2, hsa-mir-941-1, hsa-mir-137, hsa-mir-593, hsa-mir-135a-1, hsa-mir-100, hsa-mir-383, hsa-mir-1302-1, hsa-mir-125b-2, hsa-mir-452, hsa-mir-552, hsa-mir-151b, hsa-mir-3179-1, hsa-mir-760, hsa-mir-500a, hsa-mir-26a-1, hsa-mir-144, hsa-mir-423, hsa-mir-300, hsa-let-7a-2, hsa-mir-454, hsa-mir-942, hsa-mir-106b,
hsa-mir-422a, hsa-mir-526a-2, hsa-mir-1301, hsa-mir-181a-2, hsa-mir-378e, hsa-mir-663b, hsa-mir-135a-2, hsa-mir-30a, hsa-mir-1233-1, hsa-mir-194-1, hsa-mir-335, hsa-mir-494, hsa-mir-106a, hsa-mir-299, hsa-mir-449b, hsa-mir-339, hsa-mir-3151, hsa-mir-196a-2, hsa-mir-211, hsa-mir-449c, hsa-mir-329-1, hsa-mir-484, hsa-mir-376a-1, hsa-mir-1271, hsa-mir-608,
hsa-mir-1-2, hsa-mir-455, hsa-mir-325, hsa-mir-548b, hsa-mir-3163, hsa-mir-518a-2, hsa-mir-138-1, hsa-mir-140, hsa-mir-374a, hsa-mir-409, hsa-mir-490, hsa-mir-216a, hsa-mir-301b, hsa-mir-193a, hsa-mir-384, hsa-mir-27a, hsa-mir-522, hsa-mir-301a, hsa-mir-1224, hsa-mir-98, hsa-mir-183, hsa-mir-1290, hsa-mir-650, hsa-mir-590, hsa-mir-378a,
hsa-mir-550a-1, hsa-mir-1249, hsa-let-7b, hsa-mir-572, hsa-mir-185, hsa-mir-1915, hsa-mir-501, hsa-mir-9-3, hsa-mir-517c, hsa-mir-514a-2, hsa-mir-548d-1, hsa-mir-629, hsa-mir-539, hsa-mir-767, hsa-mir-561, hsa-mir-1285-2, hsa-mir-505, hsa-mir-205, hsa-mir-302d, hsa-mir-624, hsa-mir-328, hsa-mir-516a-2, hsa-mir-524, hsa-mir-1302-5, hsa-mir-363,
hsa-mir-873, hsa-mir-933, hsa-mir-92a-1, hsa-mir-630, hsa-mir-199a-1, hsa-mir-146b, hsa-mir-378g, hsa-let-7i, hsa-mir-134, hsa-mir-345, hsa-mir-217, hsa-mir-647, hsa-mir-376a-2, hsa-mir-188, hsa-mir-495, hsa-mir-1-1, hsa-mir-610, hsa-mir-521-2, hsa-mir-1303, hsa-mir-520c, hsa-mir-365a, hsa-mir-194-2, hsa-mir-433, hsa-mir-429, hsa-mir-657,
hsa-mir-668, hsa-mir-107, hsa-mir-361, hsa-mir-509-3, hsa-mir-520b, hsa-mir-616, hsa-mir-513a-1, hsa-mir-520g, hsa-mir-596, hsa-mir-10b, hsa-mir-1322, hsa-mir-642a, hsa-mir-513a-2, hsa-mir-378d-2, hsa-mir-2861, hsa-mir-95, hsa-let-7d, hsa-mir-507, hsa-mir-29b-2, hsa-mir-151a, hsa-mir-1245b, hsa-mir-103a-1, hsa-mir-204, hsa-mir-411, hsa-let-7c,
hsa-let-7e, hsa-mir-1207, hsa-mir-323b, hsa-mir-514a-3, hsa-mir-153-1, hsa-mir-517a, hsa-mir-30c-2, hsa-mir-595, hsa-mir-150, hsa-mir-210, hsa-mir-326, hsa-mir-1181, hsa-mir-605, hsa-mir-182, hsa-mir-431, hsa-mir-96, hsa-let-7a-1, hsa-mir-615, hsa-mir-320d-2, hsa-mir-142, hsa-mir-25, hsa-mir-99a, hsa-let-7a-3, hsa-mir-451b, hsa-mir-1202,
hsa-mir-128-2, hsa-mir-340, hsa-mir-148b, hsa-mir-516b-2, hsa-mir-19a, hsa-mir-569, hsa-mir-29a, hsa-mir-376c, hsa-mir-342, hsa-mir-199a-2, hsa-mir-499a, hsa-mir-92b, hsa-mir-7-3, hsa-mir-1260a, hsa-mir-199b, hsa-mir-338, hsa-mir-101-1, hsa-mir-320b-1, hsa-mir-302c, hsa-mir-584, hsa-mir-302a, hsa-mir-184, hsa-mir-527, hsa-mir-365b, hsa-mir-1302-6,
hsa-mir-26b, hsa-mir-652, hsa-mir-143, hsa-mir-451a, hsa-mir-548a-3, hsa-mir-181b-1, hsa-mir-518a-1, hsa-mir-103b-1, hsa-mir-190b, hsa-mir-4306, hsa-mir-30d, hsa-mir-520a, hsa-mir-329-2, hsa-mir-564, hsa-mir-526b, hsa-mir-19b-2, hsa-mir-154, hsa-mir-103a-2, hsa-mir-487b, hsa-mir-519e, hsa-mir-141, hsa-mir-320b-2, hsa-mir-155, hsa-mir-195, hsa-mir-138-2,
hsa-mir-324, hsa-mir-372, hsa-mir-33a, hsa-mir-377, hsa-mir-221, hsa-mir-1273c, hsa-mir-92a-2, hsa-mir-105-1, hsa-mir-1183, hsa-mir-944, hsa-mir-20a, hsa-mir-450a-2, hsa-mir-30e, hsa-mir-197, hsa-mir-99b, hsa-mir-15b, hsa-mir-152, hsa-mir-487a, hsa-mir-1299, hsa-mir-124-1, hsa-mir-518b, hsa-mir-22, hsa-mir-766, hsa-mir-516a-1, hsa-mir-519d,
hsa-mir-661, hsa-mir-16-2, hsa-mir-200b, hsa-mir-135b, hsa-mir-125b-1, hsa-mir-18b, hsa-mir-648, hsa-mir-2355, hsa-mir-1285-1, hsa-mir-378b, hsa-mir-1827, hsa-mir-544b, hsa-mir-15a, hsa-mir-17, hsa-mir-1296, hsa-let-7f-1, hsa-mir-512-2, hsa-mir-659, hsa-mir-19b-1, hsa-mir-192, hsa-mir-216b, hsa-mir-1286, hsa-mir-223, hsa-mir-320d-1, hsa-mir-550b-2,
hsa-mir-504

microRNA set: Ewing sarcoma
